Set: PMC3702285-cddis2013211x6.pdf-355-ZNF35 ZNF35
Species: Homo sapiens
Database: Enrichr library Rummagene transcription factors
Study: PMC3702285
Set type: gene sets mined from supplementary tables of open-access papers
Resource: https://rummagene.com/

Genes (41):
- ABHD17C (abhydrolase domain containing 17C, depalmitoylase)
- ACTR1A (actin related protein 1A)
- AGGF1 (angiogenic factor with G-patch and FHA domains 1)
- AGPAT4 (1-acylglycerol-3-phosphate O-acyltransferase 4)
- ALDH1L2 (aldehyde dehydrogenase 1 family member L2)
- BRK1 (BRICK1 subunit of SCAR/WAVE actin nucleating complex)
- CCNJL (cyclin J like)
- CDV3 (CDV3 homolog)
- CHCHD2 (coiled-coil-helix-coiled-coil-helix domain containing 2)
- CHCHD2P9 (coiled-coil-helix-coiled-coil-helix domain containing 2 pseudogene 9)
- CRYM (crystallin mu)
- EEF1E1 (eukaryotic translation elongation factor 1 epsilon 1)
- EGLN1 (egl-9 family hypoxia inducible factor 1)
- ELP2 (elongator acetyltransferase complex subunit 2)
- EML4 (EMAP like 4)
- EPN2 (epsin 2)
- EXOC4 (exocyst complex component 4)
- FBLIM1 (filamin binding LIM protein 1)
- IFIT2 (interferon induced protein with tetratricopeptide repeats 2)
- IGF2BP3 (insulin like growth factor 2 mRNA binding protein 3)
- IRS2 (insulin receptor substrate 2)
- KAT6A (lysine acetyltransferase 6A)
- KLHL18 (kelch like family member 18)
- MESD (mesoderm development LRP chaperone)
- MEX3A (mex-3 RNA binding family member A)
- MPHOSPH8 (M-phase phosphoprotein 8)
- NKX1-2 (NK1 homeobox 2)
- NPTX1 (neuronal pentraxin 1)
- NUDCD3 (NudC domain containing 3)
- PACSIN1 (protein kinase C and casein kinase substrate in neurons 1)
- PAM (peptidylglycine alpha-amidating monooxygenase)
- PARPBP (PARP1 binding protein)
- PERM1 (PPARGC1 and ESRR induced regulator, muscle 1)
- POLR2C (RNA polymerase II subunit C)
- PPP1R13L (protein phosphatase 1 regulatory subunit 13 like)
- PTPRK (protein tyrosine phosphatase receptor type K)
- RNF151 (ring finger protein 151)
- RNF214 (ring finger protein 214)
- SLC26A11 (solute carrier family 26 member 11)
- SRI (sorcin)
- TENT5B (terminal nucleotidyltransferase 5B)
